slit diaphragm assembly
Danio rerio, ZFIN single-gene phenotypes, by affected structure or process

The aggregation, arrangement and bonding together of a set of components to form a slit diaphragm, specialized cell-cell junction found between the interdigitating foot processes of the glomerular epithelium (the podocytes) in the vertebrate kidney, which is adapted for facilitating glomerular filtration.

Identifier: GO:0036060
Parent terms: is a filtration diaphragm assembly
Aspect: biological process

Genes whose perturbation gives this phenotype (1):
- apol1 (apolipoprotein L1): (disrupted) AB/EKW + MO2-apol1 ZDB-PUB-150707-1
